Organism: Homo sapiens
Source: DISEASES (Jensen lab), knowledge channel; confidence from 1 to 5

Genes annotated directly (3):
- ARSB (arylsulfatase B): confidence 4, UniProtKB-KW
- GALC (galactosylceramidase): confidence 5, MedlinePlus
- GLA (galactosidase alpha): confidence 5, MedlinePlus

Genes annotated directly: confidence 5, MedlinePlus | confidence 4, UniProtKB-KW (11):
PSAP GLB1 SMPD1 NPC1 HEXB SUMF1 GBA1 ARSA HEXA GM2A NPC2

Term: ICD10:E753
